GO term: D-amino acid transport
Species: Pseudomonas aeruginosa PAO1
Database: Gene Ontology annotations
Description: The directed movement of the D-enantiomer of an amino acid into, out of or within a cell, or between cells, by means of some agent such as a transporter or pore.
Identifier: GO:0042940
Parent terms: is a amino acid transport; is a carboxylic acid transport; is a nitrogen compound transport
Child terms with annotated genes: D-alanine transmembrane transport (7); D-methionine transmembrane transport (5)
Aspect: biological process
Evidence codes: IMP mutant phenotype

Genes annotated directly (4):
- PA1339 (amino acid ABC transporter ATP binding protein): involved in, IMP PMID:25082951
- PA1340 (amino acid ABC transporter permease): involved in, IMP PMID:25082951
- PA1342 (ABC transporter): involved in, IMP PMID:25082951
- PA5082 (ABC transporter): involved in, IMP PMID:25082951

Further genes annotated to more specific terms (12):
braD PA5504 PA2350 PA2349 PA4912 braC PA4910 PA5503 PA2351 braE braF braG
